Phenotype: increased glutathione transferase activity
Species: Schizosaccharomyces pombe
Database: PomBase single-locus phenotype annotations
Description: A molecular function phenotype in which the observed rate of glutathione transferase activity is increased.
Identifier: FYPO:0003981
Parent terms: is a increased catalytic activity; is a abnormal glutathione transferase activity
Child terms with annotated genes: increased glutathione transferase activity during stationary phase (1)

Genes whose perturbation gives this phenotype (3):
- gst1 (glutathione S-transferase Gst1): gst1+ (wild_type, Overexpression, Enzyme assay data) PMID:12063243; gst1+ (wild_type, Overexpression, Enzyme assay data) PMID:11513961
- gst2 (glutathione S-transferase Gst2): gst2+ (wild_type, Overexpression, Enzyme assay data) PMID:11997110; gst2+ (wild_type, Overexpression, Enzyme assay data) PMID:12063243
- gst3 (glutathione S-transferase Gst3): gst3+ (wild_type, Overexpression, Enzyme assay data) PMID:12151111; gst3+ (wild_type, Overexpression, Enzyme assay data) PMID:12063243
